Organism: Rattus norvegicus
Source: Alliance of Genome Resources disease annotations
Evidence codes: IEA electronic annotation

Associated genes (1):
- Uroc1 (urocanate hydratase 1): implicated via orthology, IEA based on UROC1 (Hsa)

Disease: urocanase deficiency
A histidine metabolism disease characterized by urocanic aciduria and other variable manifestations including intellectual disability and intermittent ataxia that has material basis in mutation homozygous or compound heterozygous in the UROC1 gene on chromosome 3q21.3.
Identifier: DOID:0112180
Synonyms: encephalopathy due to urocanase deficiency; high urine urocanic acid levels; urocanate hydratase deficiency; urocanic aciduria; UROCD
Parent terms: is a autosomal recessive disease; is a histidine metabolism disease
